Organism: Homo sapiens
Source: DSigDB
Evidence: text mining of abstracts

Genes named with it (5):
- INS (insulin): PMID 20234906, 20036310, 21892832, 21510988, 23184741, 24292173
- MINDY3 (MINDY lysine 48 deubiquitinase 3): PMID 21208801, 24268544, 23769640, 23200251, 23200251, 22299578
- CFB (complement factor B): PMID 23414801, 24460055, 24268544, 23769640, 23414807, 24461298
- EFEMP2 (EGF-like fibulin extracellular matrix protein 2): PMID 20542902, 21749455, 24695474, 23032831, 22259214, 23927659
- EMCN (endomucin): PMID 24054669, 24420252, 22465447, 21182248, 20373796, 24028269

Compound: Phenylboronic acid
